# Internal Hemorrhage MP:0001634

Organism: Mus musculus
Source: Enrichr library MGI Mammalian Phenotype Level 4 2024
Set type: genes associated with a phenotype
Resource: http://www.informatics.jax.org/

Genes (79):
Tmem94, Twsg1, Cacna1c, Krt8, Wdr4, Runx1, Reck, Gtf2i, Med30, Itga2b, Smg1, Myo18b, Gfi1b, C1galt1c1, Fermt3, Eng, Cbfb, Fgg, Adam17, Fadd, Tmsb4x, Wnk1, Adgrg6, Dnm1l, Vwf,
Stxbp5l, Lrp1, Mgp, Nfe2, Hdac7, Tsc2, Tulp3, Erg, Klf2, Pik3ca, Mlst8, Rasa3, Rhoj, Lama4, C9orf72, Ep300, Gtf2ird1, Adar, Mrtfb, F7, Lmf1, Alpl, Trappc9, Rela, Hgf,
Atox1, Abi1, F9, Aggf1, Mia3, F10, Clec1b, Ankrd17, Fgf16, Fbxl5, Twist1, Ggcx, Zfand5, Fbln1, Adgra2, Ramp2, Plcg2, Tcf7l1, Lpar4, Lats1, Epcam, Vezf1, F2, Chtop, F3,
Tdg, Vkorc1, F5, Tonsl
